microRNA set: mir-1825
Organism: Homo sapiens
Source: miEAA, miRBase Family precursor

microRNAs (1):
- hsa-mir-1825
